Organism: Rattus norvegicus
Source: Alliance of Genome Resources disease annotations
Evidence codes: IEA electronic annotation

Associated genes (11):
- Phf8l (PHD finger protein 8 like): implicated via orthology, IEA based on jmjd-1.2 (Cel)
- Taf1 (TATA-box binding protein associated factor 1): implicated via orthology, IEA based on TAF1 (Hsa)
- Nkap (NFKB activating protein): implicated via orthology, IEA based on NKAP (Hsa)
- Cask (calcium/calmodulin dependent serine protein kinase): implicated via orthology, IEA based on CASK (Dme)
- Arx (aristaless related homeobox): implicated via orthology, IEA based on Arx (Mmu)
- Phf2 (PHD finger protein 2): implicated via orthology, IEA based on jmjd-1.2 (Cel)
- Zfx (zinc finger protein X-linked): implicated via orthology, IEA based on ZFX (Hsa)
- Phf8 (PHD finger protein 8): implicated via orthology, IEA based on jmjd-1.2 (Cel)
- Atp6ap2 (ATPase H+ transporting accessory protein 2): implicated via orthology, IEA based on ATP6AP2 (Dme)
- Huwe1 (HECT, UBA and WWE domain containing E3 ubiquitin protein ligase 1): implicated via orthology, IEA based on eel-1 (Cel)
- Kdm7a (lysine demethylase 7A): implicated via orthology, IEA based on jmjd-1.2 (Cel)

Further genes annotated to more specific terms (67):
- Aff2 (ALF transcription elongation factor 2)
- Ap1s2 (adaptor related protein complex 1 subunit sigma 2)
- Arhgap10 (Rho GTPase activating protein 10)
- Arhgap26 (Rho GTPase activating protein 26)
- Arhgap42 (Rho GTPase activating protein 42)
- Atrx (ATRX, chromatin remodeler)
- Clcn4 (Cl-/H+ antiporter 4)
- Cnksr2 (connector enhancer of kinase suppressor of Ras 2)
- Csnk1a1 (casein kinase 1, alpha 1)
- Csnk1d (casein kinase 1, delta)
- Csnk1e (casein kinase 1, epsilon)
- Cul4b (cullin 4B)
- Ddx3x (DEAD-box helicase 3, X-linked)
- Eif2s3 (eukaryotic translation initiation factor 2 subunit gamma)
- Eif2s3y (eukaryotic translation initiation factor 2, subunit 3, structural gene Y-linked)
- Fam50a (family with sequence similarity 50, member A)
- Fgd1 (FYVE, RhoGEF and PH domain containing 1)
- Fgd2 (FYVE, RhoGEF and PH domain containing 2)
- Fgd3 (FYVE, RhoGEF and PH domain containing 3)
- Fgd4 (FYVE, RhoGEF and PH domain containing 4)
- Glra2 (glycine receptor, alpha 2)
- Gria3 (glutamate ionotropic receptor AMPA type subunit 3)
- Hdac8 (histone deacetylase 8)
- Hnrnph2 (heterogeneous nuclear ribonucleoprotein H2)
- Hs6st2 (heparan sulfate 6-O-sulfotransferase 2)
- Hsd17b10 (hydroxysteroid (17-beta) dehydrogenase 10)
- Igbp1 (immunoglobulin binding protein 1)
- Iqsec2 (IQ motif and Sec7 domain ArfGEF 2)
- Kdm5a (lysine demethylase 5A)
- Kdm5b (lysine demethylase 5B)
- Kdm5c (lysine demethylase 5C)
- Kdm5d (lysine demethylase 5D)
- Las1l (LAS1-like, ribosome biogenesis factor)
- Mecp2 (methyl CpG binding protein 2)
- Med12 (mediator complex subunit 12)
- Msl3 (MSL complex subunit 3)
- Nono (non-POU domain containing, octamer-binding)
- Ophn1 (oligophrenin 1)
- Phf6 (PHD finger protein 6)
- Pitx2 (paired-like homeodomain 2)
- Pola1 (DNA polymerase alpha 1, catalytic subunit)
- Pqbp1 (polyglutamine binding protein 1)
- Prps1 (phosphoribosyl pyrophosphate synthetase 1)
- Prps1l3 (phosphoribosyl pyrophosphate synthetase 1-like 3)
- Prpsap1 (phosphoribosyl pyrophosphate synthetase-associated protein 1)
- Prpsap2 (phosphoribosyl pyrophosphate synthetase-associated protein 2)
- Rbmx (RNA binding motif protein, X-linked)
- Rbmxl1 (Rbmx like 1)
- Rlim (ring finger protein, LIM domain interacting)
- Rpl10 (ribosomal protein L10)
- Rpl10-ps14 (ribosomal protein L10, pseudogene 14)
- Rpl10l (ribosomal protein L10 like)
- Slc9a6 (solute carrier family 9 member A6)
- Slc9a7 (solute carrier family 9 member A7)
- Sms (spermine synthase)
- Sms-ps2 (spermine synthase, pseudogene 2)
- Smsl1 (spermine synthase like 1)
- Stag2 (STAG2 cohesin complex component)
- Thoc2 (THO complex subunit 2)
- Thoc2l (THO complex subunit 2-like)
- Ube2a (ubiquitin-conjugating enzyme E2A)
- Upf3b (UPF3B, regulator of nonsense mediated mRNA decay)
- Usp9x (ubiquitin specific peptidase 9, X-linked)
- Usp9y (ubiquitin specific peptidase 9, Y-linked)
- Wnk3 (WNK lysine deficient protein kinase 3)
- Zc4h2 (zinc finger C4H2-type containing)
- Zdhhc9 (zDHHC palmitoyltransferase 9)

Disease: syndromic X-linked intellectual disability
A syndromic intellectual disability characterized by an X-linked inheritance pattern.
Identifier: DOID:0060309
Synonyms: syndromic X-linked mental retardation
Parent terms: is a syndromic intellectual disability; is a X-Linked Intellectual Developmental Disorders
Child terms with annotated genes: Arts syndrome (5); Borjeson-Forssman-Lehmann syndrome (1); Armfield syndrome (1); Renpenning syndrome (1); syndromic X-linked intellectual disability Lubs type (1); syndromic X-linked intellectual disability 5 (1); MEHMO syndrome (2); syndromic X-linked intellectual disability Snyder type (3); Prieto syndrome (1); syndromic X-linked intellectual disability Hedera type (2); syndromic X-linked intellectual disability Najm type (7); syndromic X-linked intellectual disability Claes-Jensen type (4); syndromic X-linked intellectual disability type 10 (1); syndromic X-linked intellectual disability Turner type (1); syndromic X-linked intellectual disability Siderius type (2); Wilson-Turner syndrome (2); Wieacker-Wolff syndrome (1); corpus callosum agenesis-intellectual disability-coloboma-micrognathia syndrome (1); syndromic X-linked intellectual disability 34 (1); syndromic X-linked intellectual disability Nascimento type (1); syndromic X-linked intellectual disability 14 (1); syndromic X-linked intellectual disability Cabezas type (1); syndromic X-linked intellectual disability 94 (1); syndromic X-linked intellectual disability Raymond type (1); Christianson syndrome (1); syndromic X-linked intellectual disability Shashi type (2); X-linked intellectual disability-psychosis-macroorchidism syndrome (1); female-restricted Wieacker-Wolff syndrome (1); syndromic X-linked intellectual disability Pilorge type (1); syndromic X-linked intellectual developmental disorder Bain type (1); X-linked neurodevelopmental disorder with poor or absent speech and behavioral abnormalities (1); syndromic X-linked intellectual developmental disorder, Snijders Blok type (1); syndromic X-linked mental retardation 35 (2); syndromic X-linked mental retardation Hough type (1); Billuart-type X-linked syndromic intellectual developmental disorder (4); X-linked intellectual disability-hypotonic facies syndrome-1 (1); X-linked intellectual developmental disorder 109 (1); syndromic X-linked intellectual disorder Lujan-Fryns-type (1); X-linked mental retardation Gustavson type (2); Basilicata-Akhtar syndrome (1); Van Esch-O'Driscoll syndrome (1); Paganini-Miozzo syndrome (1); X-linked intellectual developmental disorder 108 (1); Mullegama-Klein-Martinez syndrome (1); female-restricted syndromic X-linked intellectual disability 99 (2); Tonne-Kalscheuer syndrome (1); X-linked intellectual disability-short stature-overweight syndrome (2); Raynaud-Claes syndrome (1); Partington syndrome (1); X-linked Aarskog syndrome (4)
